Organism: Homo sapiens
Source: DSigDB
Evidence: text mining of abstracts

Genes named with it (1):
- DNMT1 (DNA methyltransferase 1): PMID 22170584, 22170584, 23900692, 21958292, 21958292, 21958292

Compound: PROCAINAMIDE
